microRNA set: metanephric distal convoluted tubule development
Species: Homo sapiens
Database: miEAA, miRPathDB GO Biological process mature

microRNAs (2):
- hsa-miR-1207-5p
- hsa-miR-4763-3p
